Organism: Homo sapiens
Source: miEAA, miRTarBase mature

microRNAs (64):
- hsa-miR-6128
- hsa-miR-8063
- hsa-miR-485-5p
- hsa-miR-7977
- hsa-miR-3122
- hsa-miR-18a-5p
- hsa-miR-6788-5p
- hsa-miR-222-3p
- hsa-miR-4478
- hsa-miR-6884-5p
- hsa-miR-7106-5p
- hsa-miR-450a-1-3p
- hsa-miR-383-3p
- hsa-miR-4433a-3p
- hsa-miR-3689c
- hsa-miR-4695-5p
- hsa-miR-6089
- hsa-miR-940
- hsa-miR-6808-5p
- hsa-miR-6779-5p
- hsa-miR-887-5p
- hsa-miR-93-5p
- hsa-miR-214-5p
- hsa-miR-302f
- hsa-miR-3689b-3p
- hsa-miR-6780a-5p
- hsa-miR-512-5p
- hsa-miR-3689a-3p
- hsa-miR-6847-3p
- hsa-miR-3929
- hsa-miR-3913-5p
- hsa-miR-4649-3p
- hsa-miR-186-5p
- hsa-miR-1827
- hsa-miR-20a-5p
- hsa-miR-30c-1-3p
- hsa-miR-6883-5p
- hsa-miR-30b-3p
- hsa-miR-17-5p
- hsa-miR-6793-3p
- hsa-miR-3664-3p
- hsa-miR-6785-5p
- hsa-miR-30c-2-3p
- hsa-let-7e-5p
- hsa-miR-20b-5p
- hsa-miR-5690
- hsa-miR-149-3p
- hsa-miR-6893-5p
- hsa-miR-3621
- hsa-miR-6514-3p
- hsa-miR-7160-5p
- hsa-miR-106b-5p
- hsa-miR-551b-5p
- hsa-miR-30b-5p
- hsa-miR-4722-5p
- hsa-miR-519d-3p
- hsa-miR-1273h-5p
- hsa-miR-4728-5p
- hsa-miR-6811-3p
- hsa-miR-6513-5p
- hsa-miR-6799-5p
- hsa-miR-665
- hsa-miR-4768-3p
- hsa-miR-510-5p

microRNA set: ZNF770
